Organism: Danio rerio
Source: Alliance of Genome Resources disease annotations
Evidence codes: IEA electronic annotation

Associated genes (1):
- f10: implicated via orthology, IEA based on F10 (Hsa)

Disease: factor X deficiency
A blood coagulation disease that is characterized by the partial or complete absence of factor X activity in the blood.
Identifier: DOID:2222
Synonyms: congenital factor X deficiency; congenital Stuart factor deficiency; F10 deficiency; F10-related disorder; factor X deficiencies; Stuart-Prower deficiency
Parent terms: is a autosomal recessive disease; is a hemorrhagic disease; is a Inherited Blood Coagulation Disease; is a Coagulation Protein Disorders
